# eukaryotic initiation factor 4G binding

Organism: Saccharomyces cerevisiae S288C
Source: Gene Ontology annotations
Aspect: molecular function
Evidence codes: IDA direct assay; IPI physical interaction

Binding to eukaryotic initiation factor 4G, a polypeptide factor involved in the initiation of ribosome-mediated translation.

Genes annotated directly (5):
- NPL3 (mRNA-binding protein NPL3): enables, IDA PMID:22284680
- SBP1 (Sbp1p): enables, IDA PMID:22284680
- SCD6 (Scd6p): enables, IDA PMID:22284680
- XRN1 (chromatin-binding exonuclease XRN1): enables, IDA PMID:30899024
- DED1 (DEAD-box ATP-dependent RNA helicase DED1): enables, IPI with TIF4631 (has input TIF4631) PMID:21925384

Identifier: GO:0031370
Synonyms: eIF4G binding
Parent terms: is a translation initiation factor binding
